TG(18:2(9Z,12Z)/18:2(9Z,12Z)/18:3(9Z,12Z,15Z))[iso3]
Homo sapiens, Harmonizome dataset HMDB Metabolites of Enzymes

Link: http://www.hmdb.ca/metabolites/HMDB10490
Set type: metabolite
Association: protein-metabolite associations by manual literature curation
Measurement: association by literature curation

Genes (26):
- APOC2 (apolipoprotein C2)
- CEL (carboxyl ester lipase)
- CES1 (carboxylesterase 1)
- DGAT1 (diacylglycerol O-acyltransferase 1)
- DGAT2 (diacylglycerol O-acyltransferase 2)
- GPAT3 (glycerol-3-phosphate acyltransferase 3)
- LIPC (lipase C, hepatic type)
- LIPE (lipase E, hormone sensitive type)
- LIPF (lipase F, gastric type)
- LIPG (lipase G, endothelial type)
- LPL (lipoprotein lipase)
- MGLL (monoglyceride lipase)
- MOGAT1 (monoacylglycerol O-acyltransferase 1)
- MOGAT2 (monoacylglycerol O-acyltransferase 2)
- MOGAT3 (monoacylglycerol O-acyltransferase 3)
- MTTP (microsomal triglyceride transfer protein)
- P4HB (prolyl 4-hydroxylase subunit beta)
- PLB1 (phospholipase B1)
- PLIN4 (perilipin 4)
- PNLIP (pancreatic lipase)
- PNLIPRP1 (pancreatic lipase related protein 1)
- PNLIPRP2 (pancreatic lipase related protein 2 (gene/pseudogene))
- PNLIPRP3 (pancreatic lipase related protein 3)
- PNPLA2 (patatin like domain 2, triacylglycerol lipase)
- PNPLA3 (patatin like domain 3, 1-acylglycerol-3-phosphate O-acyltransferase)
- PNPLA4 (patatin like domain 4, phospholipase and triacylglycerol lipase)
